TG(18:1(11Z)/22:1(13Z)/20:2n6)
Homo sapiens, Harmonizome dataset HMDB Metabolites of Enzymes

Link: http://www.hmdb.ca/metabolites/HMDB49353
Set type: metabolite
Association: protein-metabolite associations by manual literature curation
Measurement: association by literature curation

Genes (34):
APOA1, APOA4, APOA5, APOB, APOC3, APOE, CD36, CEL, CES1, CETP, CPT1A, CPT1B, CPT2, DGAT1, DGAT2, LIPA, LIPC, LIPE, LIPF, LIPG, LPL, MGLL, MOGAT1, MOGAT2, MOGAT3,
MTTP, P4HB, PLB1, PNLIP, PNLIPRP1, PNLIPRP2, PNPLA3, PNPLA4, SLC27A1
